positive regulation of protein localization to early endosome
Macaca mulatta, Gene Ontology annotations

Any process that activates or increases the frequency, rate or extent of protein localization to early endosome.

Identifier: GO:1902966
Synonyms: positive regulation of protein localisation in early endosome; positive regulation of protein localisation to early endosome; positive regulation of protein localization in early endosome; up regulation of protein localisation in early endosome; up regulation of protein localisation to early endosome; up regulation of protein localization in early endosome
Parent terms: is a regulation of protein localization to early endosome; is a positive regulation of protein localization to endosome
Regulates: positively regulates protein localization to early endosome
Aspect: biological process
Evidence codes: IBA biological aspect of ancestor; IEA electronic annotation; ISS sequence or structural similarity

Genes annotated directly (5):
- EGFR (epidermal growth factor receptor): involved in, ISS
- EZR (ezrin): involved in, IEA; IBA
- MSN (moesin): involved in, IEA; IBA
- NF2 (NF2, moesin-ezrin-radixin like (MERLIN) tumor suppressor): involved in, IBA
- RDX (radixin): involved in, IEA; IBA

Genes annotated directly: involved in, IEA (4):
DTX3L, EGF, ROCK2, SORL1
